Organism: Rattus norvegicus
Source: Gene Ontology annotations
Aspect: biological process
Evidence codes: IEA electronic annotation; ISO sequence orthology

Genes annotated directly (4):
- Fzd6 (frizzled class receptor 6): acts upstream of or within, ISO
- Msx1 (msh homeobox 1): acts upstream of or within, ISO | involved in, IEA; ISO
- Msx2 (msh homeobox 2): acts upstream of or within, ISO
- Prickle1 (prickle planar cell polarity protein 1): involved in, ISO

GO term: embryonic nail plate morphogenesis
The process, occurring in the embryo, by which the anatomical structures of a nail plate are generated and organized. The nail plate is the hard and translucent portion of the nail, composed of keratin, and serves to protect the tips of digits.
Identifier: GO:0035880
Parent terms: is a embryonic morphogenesis; part of nail development; part of embryonic digit morphogenesis
